Relations of Homo sapiens AP1B1 in curated interaction databases, through Pathway Commons

AP1B1 interacts with AAK1 (BioGRID) [PMID 33961781, 36736316]; AATK (IntAct/BioGRID) [PMID 35384245]; ABCE1 (BioGRID) [PMID 22863883]; ACE2 (BioGRID) [PMID 36057605]; AFTPH (BioGRID) [PMID 33961781]; AGR2 (BioGRID) [PMID 30575818]; AGR3 (IntAct/BioGRID) [PMID 32296183]; AHCY (IntAct) [PMID 28877994]; AIMP2 (BioGRID) [PMID 35831314]; AMPH (IntAct/BioGRID/HPRD) [PMID 9280305, 10931822, 28514442, 33961781]; ANLN (BioGRID) [PMID 31586073]; AP1G1 (IntAct/BioGRID/HPRD) [PMID 7593184, 9733768, 10535737, 10747088, 11106728, 11409905 and 5 more]; AP1G2 (BioGRID) [PMID 32296183, 33961781, 35831314]; AP1M1 (BioGRID/HPRD) [PMID 7593184, 11106728, 22939629, 26344197, 33961781, 35831314]; AP1M2 (IntAct/BioGRID/HPRD) [PMID 10535737, 26186194, 26344197, 28514442, 33961781, 35831314]; AP1S1 (IntAct/BioGRID) [PMID 22939629, 24843023, 26344197, 33961781, 35831314]; AP1S2 (IntAct/BioGRID) [PMID 22939629, 26344197, 26496610, 28514442, 33961781]; AP1S3 (IntAct/BioGRID) [PMID 23415225, 33961781]; AP2A1 (BioGRID) [PMID 26344197, 33961781]; AP2A2 (BioGRID) [PMID 26344197, 33961781]; AP2B1 (BioGRID) [PMID 33961781, 35831314]; AP2M1 (IntAct/BioGRID) [PMID 7593184, 19380743, 24189400, 26186194, 26344197, 28514442 and 1 more]; AP2S1 (IntAct/BioGRID) [PMID 28514442, 33961781]; APEX1 (BioGRID) [PMID 28986522]; ARF1 (IntAct/BioGRID/HPRD) [PMID 11926829, 23415225].
AP1B1 interacts with ARF5 (HPRD) [PMID 11926829]; ARF6 (BioGRID/HPRD) [PMID 11926829, 34079125]; ARFGAP1 (IntAct/BioGRID) [PMID 28514442, 33961781]; ARHGAP1 (BioGRID) [PMID 26344197]; ARHGAP18 (BioGRID) [PMID 35271311]; ARHGAP24 (BioGRID) [PMID 36168627]; ARRB2 (IntAct/BioGRID/HPRD) [PMID 10097102, 11877451, 37100772]; ATF2 (BIND) [PMID 15546613]; ATF7IP (BIND/HPRD) [PMID 15231748]; ATG9A (BioGRID) [PMID 34369648]; ATM (BioGRID/HPRD) [PMID 9707615, 10608806]; ATR (BioGRID) [PMID 10608806]; BAP1 (BioGRID) [PMID 35446349]; BARD1 (BioGRID) [PMID 22990118]; BMP2K (BioGRID) [PMID 33961781, 36736316]; BRD7 (BioGRID) [PMID 30940648]; BST2 (IntAct) [PMID 24843023]; BUB1 (DIP/HPRD) [PMID 12419313]; BUB1B (DIP/HPRD) [PMID 12419313]; C10orf88 (BioGRID) [PMID 33961781]; C1orf35 (BioGRID) [PMID 33961781]; C9orf78 (BioGRID) [PMID 35241646]; CABIN1 (BioGRID) [PMID 10931822]; CACNG2 (HPRD) [PMID 10931822]; CBS (BioGRID) [PMID 26344197].
AP1B1 interacts with CCDC183 (IntAct/BioGRID) [PMID 26186194, 28514442, 33961781]; CCNL2 (BioGRID) [PMID 26186194]; CDC5L (IntAct/BioGRID) [PMID 20467437]; CDK2 (BioGRID) [PMID 21319273]; CFTR (IntAct/BioGRID) [PMID 17110338, 26618866, 36012204]; CHEK2 (IntAct/BioGRID) [PMID 23178491]; CIAPIN1 (BioGRID) [PMID 35831314]; CKAP4 (BioGRID) [PMID 33961781]; CLDN4 (BioGRID) [PMID 36237976]; CLINT1 (IntAct/BioGRID) [PMID 12429846, 12538641, 28514442, 33961781]; CLTA (BioGRID) [PMID 34079125, 35271311]; CLTB (BioGRID) [PMID 35271311]; CLTC (IntAct/BioGRID/HPRD) [PMID 9280305, 11451993, 37100772]; COL17A1 (BioGRID) [PMID 35831314]; COMT (BioGRID) [PMID 33961781]; COPS5 (IntAct/BioGRID) [PMID 21145461]; COX8A (BioGRID) [PMID 34079125]; CREBBP (HPRD) [PMID 15752756]; CRYBB1 (IntAct/BioGRID) [PMID 32296183]; CTTN (IntAct) [PMID 28877994]; CUL3 (IntAct/BioGRID) [PMID 21145461]; DARS1 (BioGRID) [PMID 35831314]; DENND4A (BIND) [PMID 14980218]; DIABLO (BioGRID) [PMID 22863883]; DLD (IntAct/BioGRID) [PMID 29128334, 35831314].
AP1B1 interacts with DNM1 (HPRD) [PMID 10931822]; DPYSL2 (BioGRID) [PMID 35831314]; DSP (BioGRID) [PMID 35831314]; DVL2 (BioGRID) [PMID 36398662]; E2F1 (BIND) [PMID 11799066, 11799067]; E2F4 (BIND) [PMID 11799066, 11799067, 15525513, 15782160]; EBAG9 (BioGRID) [PMID 34079125]; EFTUD2 (BioGRID) [PMID 28515276]; EGFR (IntAct/BioGRID) [PMID 24189400, 24797263, 35384245]; EP300 (BioGRID) [PMID 33742100]; EPN1 (BioGRID) [PMID 12538641]; EPRS1 (BioGRID) [PMID 35831314]; EPS15 (IntAct/BioGRID) [PMID 12538641, 19380743, 33961781]; EPS15L1 (BioGRID) [PMID 33961781]; ESR1 (BIND) [PMID 16009131]; FAM131B (BioGRID) [PMID 28514442, 33961781]; FARS2 (IntAct/BioGRID) [PMID 32296183]; FBXO4 (IntAct/BioGRID) [PMID 28514442]; FCHO1 (IntAct/BioGRID) [PMID 28514442]; FCHO2 (BioGRID) [PMID 33961781]; FLNB (BioGRID) [PMID 26344197]; FMNL2 (BioGRID) [PMID 32296183]; FNDC11 (IntAct/BioGRID) [PMID 32296183]; FOXA1 (BIND) [PMID 16009131]; G6PD (BioGRID) [PMID 35831314].
AP1B1 interacts with GARS1 (BioGRID) [PMID 35831314]; GJD3 (BioGRID) [PMID 34079125]; GPANK1 (IntAct/BioGRID) [PMID 32296183]; GPBP1L1 (IntAct/BioGRID) [PMID 28514442, 33961781]; GPR156 (IntAct/BioGRID) [PMID 28514442, 33961781]; GSK3B (BioGRID) [PMID 30711629]; GTF2I (IntAct/BioGRID) [PMID 32296183]; GTSE1 (IntAct/BioGRID) [PMID 26496610]; H2BC10 (BioGRID) [PMID 33961781]; H2BC4 (BioGRID) [PMID 33961781]; H2BC6 (BioGRID) [PMID 33961781]; H2BC7 (BioGRID) [PMID 33961781]; H2BC8 (BioGRID) [PMID 33961781]; H3-4 (BIND) [PMID 15680324]; HAPSTR1 (BioGRID) [PMID 35776542]; HEATR5B (BioGRID) [PMID 33961781]; HEATR6 (BIND) [PMID 16009131]; HEXIM1 (BioGRID) [PMID 29845934]; HIP1R (IntAct/BioGRID) [PMID 28514442]; HNRNPA2B1 (BioGRID) [PMID 35271311]; HSPA8 (BioGRID) [PMID 32687490]; HYOU1 (BioGRID) [PMID 35831314]; IARS1 (BioGRID) [PMID 35831314]; IFI16 (BioGRID) [PMID 31665637]; IFITM3 (BioGRID) [PMID 34709727].
AP1B1 interacts with INPP4B (BioGRID) [PMID 35831314]; INSYN1 (BioGRID) [PMID 33961781]; INTS9 (BioGRID) [PMID 22863883]; ITSN1 (BioGRID) [PMID 33961781]; ITSN2 (BioGRID) [PMID 33961781]; JUN (BIND/IntAct) [PMID 15546613, 25609649]; KARS1 (BioGRID) [PMID 35831314]; KIF13A (IntAct/BioGRID/HPRD) [PMID 11106728, 32296183]; KIF14 (BioGRID) [PMID 31586073]; KIF20A (BioGRID) [PMID 31586073]; LAMP2 (BioGRID) [PMID 34079125]; LAMP3 (BioGRID) [PMID 34079125]; LAMTOR1 (BioGRID) [PMID 34079125]; LDLRAP1 (IntAct/BioGRID) [PMID 32296183]; LMBR1L (BioGRID) [PMID 31073040]; LRFN4 (BioGRID) [PMID 26186194]; LRRK2 (IntAct) [PMID 31046837]; LSR (IntAct/BioGRID) [PMID 28514442, 33961781]; M6PR (HPRD) [PMID 11106728]; MAPT (IntAct) [PMID 26269332, 35063084]; MARCKS (BioGRID) [PMID 34079125]; MAT2B (BioGRID) [PMID 35831314]; MEA1 (BioGRID) [PMID 33961781]; MLH1 (IntAct/BioGRID) [PMID 32296183]; MRS2 (BioGRID) [PMID 33961781].
AP1B1 interacts with MSGN1 (IntAct/BioGRID) [PMID 32296183]; MSH2 (BioGRID) [PMID 35831314]; MTMR4 (BioGRID) [PMID 28675297]; MTNR1B (IntAct/BioGRID) [PMID 26514267]; MTUS2 (IntAct/BioGRID) [PMID 28514442]; MYG1 (IntAct/BioGRID) [PMID 32296183]; NAPA (IntAct) [PMID 28877994]; NAPG (IntAct) [PMID 28877994]; NECAP1 (IntAct/BioGRID) [PMID 32296183]; NECAP2 (IntAct/BioGRID) [PMID 26186194, 28514442, 33961781, 35271311]; NPC1 (BioGRID) [PMID 33144569]; NR3C1 (BioGRID) [PMID 31182584]; NT5DC3 (BioGRID) [PMID 35831314]; NTRK1 (BioGRID) [PMID 25921289]; NTRK2 (IntAct/BioGRID) [PMID 21988832]; NUMB (IntAct/BioGRID) [PMID 23211419, 33961781]; NUP54 (IntAct/BioGRID) [PMID 32296183]; OCRL (IntAct) [PMID 25107275]; PHGDH (IntAct) [PMID 28877994]; PIP5K1C (HPRD) [PMID 17290217]; PLEKHA4 (BioGRID) [PMID 31091453]; PLEKHA7 (IntAct) [PMID 28877994]; PLEKHF2 (BioGRID) [PMID 35831314]; PNKD (IntAct/BioGRID) [PMID 26186194, 28514442]; POLR2A (BIND) [PMID 15899964, 16009131].
AP1B1 interacts with POM121 (IntAct/BioGRID) [PMID 32296183]; POM121C (BioGRID) [PMID 32296183]; PPP6R2 (IntAct/BioGRID) [PMID 28514442, 33961781]; PPP6R3 (BioGRID) [PMID 24255178]; PRKAB1 (BioGRID) [PMID 26344197]; PRKDC (BioGRID) [PMID 10608806]; PRKN (BioGRID) [PMID 35256949, 35509820]; PSORS1C2 (IntAct/BioGRID) [PMID 32296183]; RAB11A (BioGRID) [PMID 34079125]; RAB4A (BioGRID) [PMID 34079125, 37232246]; RAC1 (BioGRID) [PMID 31871319]; RAF1 (BioGRID) [PMID 36244648]; RALBP1 (BioGRID) [PMID 33961781]; RANBP1 (BioGRID) [PMID 35831314]; RBL2 (BIND) [PMID 15525513]; RECQL4 (BioGRID) [PMID 29229926]; RELA (BIND) [PMID 14527995]; REPS1 (BioGRID) [PMID 33961781]; RMND5A (BioGRID) [PMID 29911972]; RNF39 (IntAct/BioGRID) [PMID 32296183]; RNPS1 (BioGRID) [PMID 33961781]; RPA1 (BioGRID) [PMID 24332808]; RPA2 (BioGRID) [PMID 24332808]; RPA3 (BioGRID) [PMID 24332808]; RPN1 (IntAct) [PMID 28877994].
AP1B1 interacts with RPRD1B (IntAct) [PMID 28877994]; RPSA (IntAct) [PMID 28877994]; RRBP1 (IntAct) [PMID 28877994]; RSPRY1 (IntAct) [PMID 28877994]; RUNDC3A (IntAct/BioGRID) [PMID 28514442, 33961781]; SAFB (IntAct) [PMID 28877994]; SDC4 (IntAct) [PMID 28877994]; SEC13 (IntAct) [PMID 28877994]; SEC23A (IntAct) [PMID 28877994]; SEC23B (IntAct) [PMID 28877994]; SEC24C (IntAct) [PMID 28877994]; SEH1L (IntAct) [PMID 28877994]; SEMA7A (IntAct) [PMID 28877994]; SEPHS1 (IntAct) [PMID 28877994]; SEPTIN2 (IntAct) [PMID 28877994]; SEPTIN7 (IntAct) [PMID 28877994]; SERPINH1 (IntAct) [PMID 28877994]; SET (IntAct) [PMID 28877994]; SETD1A (IntAct) [PMID 28877994]; SF1 (IntAct) [PMID 28877994]; SFPQ (IntAct) [PMID 28877994]; SGF29 (IntAct) [PMID 28877994]; SGIP1 (BioGRID) [PMID 33961781]; SGTA (IntAct) [PMID 28877994]; SH3GL1 (IntAct) [PMID 28877994].
AP1B1 interacts with SH3KBP1 (IntAct) [PMID 28877994]; SHBG (BIND/BioGRID/HPRD) [PMID 15862967]; SHC1 (IntAct/BioGRID) [PMID 28514442]; SHC2 (BioGRID) [PMID 33961781]; SHKBP1 (IntAct) [PMID 28877994]; SIGLECL1 (IntAct/BioGRID) [PMID 28514442]; SIPA1L3 (IntAct) [PMID 28877994]; SIRT7 (BioGRID) [PMID 22586326]; SKIC3 (BioGRID) [PMID 26344197]; SLBP (IntAct) [PMID 28877994]; SLC2A8 (BioGRID) [PMID 16723738]; SLX4 (BioGRID) [PMID 37071664]; SMAD2 (BIND/HPRD) [PMID 15231748]; SMAP2 (BioGRID) [PMID 29395067]; SMN1 (IntAct) [PMID 28877994]; SMN2 (IntAct) [PMID 28877994]; SMTN (IntAct) [PMID 28877994]; SNAP91 (BioGRID) [PMID 12538641]; SNCA (BioGRID) [PMID 18614564]; SNRNP70 (IntAct) [PMID 28877994]; SNW1 (IntAct/BioGRID) [PMID 20467437, 28877994]; SNX9 (IntAct/BioGRID) [PMID 28514442, 28877994, 33961781]; SORBS1 (IntAct) [PMID 28877994]; SORBS2 (IntAct) [PMID 28877994]; SP1 (BIND) [PMID 14980218].
AP1B1 interacts with SPATA33 (BioGRID) [PMID 33961781]; SPINT1 (IntAct) [PMID 28877994]; SPTAN1 (IntAct) [PMID 28877994]; SPTBN1 (IntAct) [PMID 28877994]; SQSTM1 (IntAct) [PMID 28877994]; SRC (IntAct) [PMID 28877994]; SRRM2 (IntAct) [PMID 28877994]; SRRT (IntAct) [PMID 28877994]; SSR1 (IntAct) [PMID 28877994]; STAMBPL1 (IntAct/BioGRID) [PMID 28514442]; STIP1 (BioGRID) [PMID 33239621]; STOML2 (IntAct) [PMID 28877994]; STON2 (IntAct/BioGRID) [PMID 28877994, 33961781]; STX6 (BioGRID) [PMID 34079125]; SYNJ1 (BioGRID) [PMID 33961781]; SYNRG (BioGRID) [PMID 33961781]; TAF1 (BIND) [PMID 15899964]; TARDBP (BioGRID) [PMID 35831314]; TBC1D2 (BioGRID) [PMID 22863883]; TBC1D22B (IntAct/BioGRID) [PMID 32296183]; TGOLN2 (IntAct/BioGRID) [PMID 29568061]; TMEM17 (IntAct/BioGRID) [PMID 26638075]; TP53 (BIND/BioGRID) [PMID 14980218, 32807901]; TRIM25 (BioGRID) [PMID 29117863]; TRIM67 (BioGRID) [PMID 36215168].
AP1B1 interacts with TRIP10 (BioGRID) [PMID 22863883]; TRMT61A (BioGRID) [PMID 22863883]; TSGA10IP (IntAct/BioGRID) [PMID 32296183]; U2AF1 (IntAct/BioGRID) [PMID 32296183]; UBA1 (BioGRID) [PMID 26344197, 35831314]; VAMP4 (IntAct) [PMID 23415225]; VCP (BioGRID) [PMID 23383273]; VIRMA (BioGRID) [PMID 29507755]; VKORC1L1 (BioGRID) [PMID 33961781]; WNK3 (IntAct/BioGRID) [PMID 32707033]; XPO1 (BioGRID) [PMID 26673895]; ZCCHC10 (BioGRID) [PMID 33961781]; ZDHHC5 (IntAct) [PMID 31402609]; ZFP36 (BioGRID) [PMID 29395067]; ZRANB1 (BioGRID) [PMID 35944360].
AP1B1 is in a complex with AP1AR (CORUM) [PMID 15775984]; AP1G1 (IntAct/CORUM) [PMID 9733768, 10611976, 14681455, 15775984, 17186471, 19057675 and 4 more]; AP1G2 (CORUM) [PMID 9733768, 15775984, 21097499]; AP1M1 (IntAct/CORUM) [PMID 9733768, 10611976, 14681455, 15775984, 17186471, 19057675 and 4 more]; AP1M2 (IntAct/CORUM) [PMID 9733768, 10611976, 14681455, 15775984, 23247405, 25387275 and 1 more]; AP1S1 (IntAct/CORUM) [PMID 9733768, 10611976, 14681455, 15775984, 19057675, 21097499 and 3 more]; AP1S2 (IntAct/CORUM) [PMID 9733768, 10611976, 14681455, 15775984, 17186471, 23247405 and 1 more]; AP1S3 (IntAct/CORUM) [PMID 9733768, 10611976, 14681455, 15775984, 23247405, 24791904 and 1 more].